Set: MP_ABNORMAL_CELLULAR_EXTRAVASATION
Species: Mus musculus
Database: MSigDB 2026.2.Mm, Mammalian Phenotype Ontology
Description: any anomaly in the migration of leukocytes from the blood vessels into the surrounding tissue
Exact source: MP:0009858

Members (54):
Aoc3 Itgam Lsp1 Lrch1 Glg1 Itgb7 Ifngr2 Galnt1 St3gal6 Ccr1 Fas Lpar6 Adora2b Ccr5 S100a9 Gcnt1 Itga4 Bmal1 Slc35c1 Tlr2 Cd44 Lpar4 Cttn Vim Ccr2
Esam B4gat1 Cd99l2 Selp Dock8 Lilrb4a St3gal4 Sele F3 Cytip Itgal Adam17 Nos3 Cd82 Arhgap25 Cxcr3 Gnai2 Nos1 Chst4 Fut4 Cdh5 Ifng Icam1 Esm1 F2rl1
Fut7 Sell Selplg Edil3
